GO term: acid phosphatase activity
Species: Candida albicans SC5314
Database: Gene Ontology annotations
Description: Catalysis of the reaction: an orthophosphoric monoester + H2O = an alcohol + phosphate, with an acid pH optimum.
Identifier: GO:0003993
Parent terms: is a phosphatase activity
Aspect: molecular function
Evidence codes: IBA biological aspect of ancestor; IDA direct assay; IEA electronic annotation; NAS non-traceable author statement

Genes annotated directly (5):
- CAALFM_C303860WA (Mg-dependent acid phosphatase): enables, IBA
- PHO100 (Pho100p): enables, NAS PMID:15870471
- PHO112 (Pho112p): enables, IEA; IBA
- PHO113 (acid phosphatase): enables, IBA
- PHO114 (Pho114p): enables, IDA PMID:18625069; IBA
